T-036
Homo sapiens, Probes & Drugs

Targets (5):
- UGCG (UDP-glucose ceramide glucosyltransferase): inhibitor; biochemical pActivity 7.51; cellular pActivity 8.12
- HTR1B (5-hydroxytryptamine receptor 1B): biochemical pActivity 5.55
- CHRNB2 (cholinergic receptor nicotinic beta 2 subunit): biochemical pActivity 5.19
- CHRNA4 (cholinergic receptor nicotinic alpha 4 subunit): biochemical pActivity 5.19
- SLC6A4 (solute carrier family 6 member 4): biochemical pActivity 6.51
